Organism: Drosophila melanogaster
Source: Alliance of Genome Resources disease annotations
Evidence codes: IEA electronic annotation

Associated genes (1):
- Arl6IP1 (ADP-ribosylation factor-like 6 interacting protein 1): implicated, CEA (P{GD3027}unspecified) PMID:32957716; CEA (Arl6IP1<KO2>) PMID:35346366; CEA (Arl6IP1<KO1>) PMID:35346366; 2 more | implicated via orthology, IEA based on ARL6IP1 (Hsa)

Disease: hereditary spastic paraplegia 61
A hereditary spastic paraplegia that has material basis in mutation in the ARL6IP1 gene on chromosome 16p12.
Identifier: DOID:0110812
Synonyms: autosomal recessive spastic paraplegia 61; autosomal recessive spastic paraplegia type 61; spastic paraplegia-61; SPG61
Parent terms: is a autosomal recessive disease; is a hereditary spastic paraplegia
